Charcot-Marie-Tooth disease intermediate type
Mus musculus, Rat Genome Database disease ontology annotations

A Charcot-Marie-Tooth disease characterized by motor conduction velocities above and below 38 m/s.

Identifier: DOID:0050543
Synonyms: Charcot-Marie-Tooth, intermediate
Parent terms: is a Charcot-Marie-Tooth disease
Child terms with annotated genes: Charcot-Marie-Tooth disease dominant intermediate G (1); Charcot-Marie-Tooth disease dominant intermediate B (3); Charcot-Marie-Tooth disease recessive intermediate C (1); Charcot-Marie-Tooth disease dominant intermediate C (1); Charcot-Marie-Tooth disease dominant intermediate D (1); Charcot-Marie-Tooth disease recessive intermediate A (4); Charcot-Marie-Tooth disease dominant intermediate A (1); Charcot-Marie-Tooth disease recessive intermediate D (1); Charcot-Marie-Tooth disease recessive intermediate B (1); Charcot-Marie-Tooth disease dominant intermediate E (1); Charcot-Marie-Tooth disease dominant intermediate F (1); Charcot-Marie-Tooth Disease, Dominant Intermediate 3 (1); Charcot-Marie-Tooth Disease, Dominant Intermediate 1 (1)
Evidence codes: IAGP association of genotype and phenotype; ISO sequence orthology

Genes annotated directly (2):
- Cfap276 (cilia and flagella associated protein 276): IAGP from MouseDO
- Sh3tc2 (SH3 domain and tetratricopeptide repeats 2): ISO from ClinVar

Further genes annotated to more specific terms (16):
- Scn9a (sodium channel, voltage-gated, type IX, alpha)
- Mpz (myelin protein zero)
- Gnb4 (guanine nucleotide binding protein (G protein), beta 4)
- Acox1 (acyl-Coenzyme A oxidase 1, palmitoyl)
- Bicd2 (BICD cargo adaptor 2)
- Kars1 (lysyl-tRNA synthetase 1)
- Gbf1 (golgi-specific brefeldin A-resistance factor 1)
- Cox6a1 (cytochrome c oxidase subunit 6A1)
- Dnm2 (dynamin 2)
- Col5a1 (collagen, type V, alpha 1)
- Inf2 (inverted formin, FH2 and WH2 domain containing)
- Nefl (neurofilament, light polypeptide)
- Mfn2 (mitofusin 2)
- Plekhg5 (pleckstrin homology and RhoGEF domain containing G5)
- Gdap1 (ganglioside-induced differentiation-associated-protein 1)
- Yars1 (tyrosyl-tRNA synthetase 1)
